GO term: positive regulation of cell cycle
Species: Mus musculus
Database: Gene Ontology annotations
Description: Any process that activates or increases the rate or extent of progression through the cell cycle.
Identifier: GO:0045787
Synonyms: positive regulation of cell cycle progression; positive regulation of progression through cell cycle; up regulation of progression through cell cycle; up-regulation of progression through cell cycle; upregulation of progression through cell cycle
Parent terms: is a positive regulation of cellular process; is a regulation of cell cycle
Regulates: positively regulates cell cycle
Child terms with annotated genes: positive regulation of cyclin-dependent protein serine/threonine kinase activity (9); positive regulation of mitotic cell cycle (137); positive regulation of meiotic cell cycle (33); positive regulation of cell cycle process (280)
Aspect: biological process
Further genes annotated only to more specific terms: 313
Evidence codes: IDA direct assay; IEA electronic annotation; IGI genetic interaction; IMP mutant phenotype; ISO sequence orthology; ISS sequence or structural similarity; NAS non-traceable author statement

Genes annotated directly (33):
- Calr (calreticulin): acts upstream of, ISO | involved in, IMP PMID:14726956
- Ankrd17 (ankyrin repeat domain 17): involved in, ISS; ISO
- Ascl1 (achaete-scute family bHLH transcription factor 1): acts upstream of or within, IDA PMID:21536733
- Flt3l (FMS-like tyrosine kinase 3 ligand): acts upstream of or within, IDA PMID:21048959
- Stox1 (storkhead box 1): involved in, IMP (occurs in auditory epithelial cell; has input Pcna; has input Ccna2; has input Ccne1) PMID:25677106
- Ccnb1 (cyclin B1): acts upstream of or within, IDA PMID:22053081
- Trim32 (tripartite motif-containing 32): involved in, ISS; IEA; ISO
- Mark4 (MAP/microtubule affinity regulating kinase 4): acts upstream of or within, ISO
- Mir744 (microRNA 744): acts upstream of or within, IDA PMID:22053081
- Foxg1 (forkhead box G1): acts upstream of or within, IMP (positively regulates cell cycle) PMID:15893304
- Gata4 (GATA binding protein 4): involved in, IDA PMID:23558708
- Gdpd5 (glycerophosphodiester phosphodiesterase domain containing 5): involved in, IMP PMID:21943603
- Tgm1 (transglutaminase 1, K polypeptide): involved in, ISS; ISO
- Msx1 (msh homeobox 1): involved in, IMP PMID:24028588
- Slc6a4 (solute carrier family 6 (neurotransmitter transporter, serotonin), member 4): involved in, IMP PMID:19308295
- Cited2 (Cbp/p300-interacting transactivator, with Glu/Asp-rich carboxy-terminal domain, 2): involved in, IMP PMID:9811838
- Fgfr2 (fibroblast growth factor receptor 2): involved in, IMP PMID:20410112
- Trim21 (tripartite motif-containing 21): involved in, ISS; ISO
- Srpk2 (serine/arginine-rich protein specific kinase 2): acts upstream of, IDA PMID:19592491
- Tcf3 (transcription factor 3): involved in, ISO; ISS
- Mdm2 (MDM2 proto-oncogene): acts upstream of or within, IGI with Dync1li2 (positively regulates cell cycle) PMID:15485902
- Bard1 (BRCA1 associated RING domain 1): involved in, NAS PMID:15159397
- Tgfb2 (transforming growth factor, beta 2): involved in, IMP PMID:14707111
- Prox1 (prospero homeobox 1): involved in, IMP PMID:10080188
- BC004004 (cDNA sequence BC004004): involved in, ISS; IEA; ISO
- Fgfr1 (fibroblast growth factor receptor 1): involved in, IMP PMID:20410112
- Tbx3 (T-box 3): involved in, ISS; IEA; ISO
- Bcl2l11 (BCL2 like 11): acts upstream of or within, IMP (positively regulates cell cycle) PMID:17705137
- Map3k7 (mitogen-activated protein kinase kinase kinase 7): involved in, ISO; IEA
- Nr2e1 (nuclear receptor subfamily 2, group E, member 1): acts upstream of or within, IMP (positively regulates cell cycle) PMID:17901127
- Brca1 (breast cancer 1, early onset): involved in, NAS PMID:15159397
- Il10 (interleukin 10): involved in, IGI with Tnf PMID:26808574
- Nr4a3 (nuclear receptor subfamily 4, group A, member 3): acts upstream of or within, IMP (positively regulates cell cycle) PMID:19153266

Genes annotated directly: involved in, ISO (10):
- Lrp6 (low density lipoprotein receptor-related protein 6)
- Fnta (farnesyltransferase, CAAX box, alpha)
- Myc (Myc proto-oncogene, bHLH transcription factor)
- Pggt1b (protein geranylgeranyltransferase type I, beta subunit)
- Trp53 (transformation related protein 53)
- Id2 (inhibitor of DNA binding 2)
- Fosl1 (fos-like antigen 1)
- Fntb (farnesyltransferase, CAAX box, beta)
- Birc5 (baculoviral IAP repeat-containing 5)
- Rad23a (RAD23 homolog A, nucleotide excision repair protein)

Genes annotated directly: involved in, IEA; ISO (6):
Ccpg1, Chek1, Nupr1, Rara, Rps15a, Zpr1

Complexes and other annotated entities (1):
- BRCA1-BARD1 complex: involved in, NAS PMID:15159397
